Organism: Homo sapiens
Source: miEAA, NPInter mature

microRNAs (17):
- hsa-miR-1255a
- hsa-miR-1255b-5p
- hsa-miR-130a-3p
- hsa-miR-200b-3p
- hsa-miR-200c-3p
- hsa-miR-219a-1-3p
- hsa-miR-23a-3p
- hsa-miR-23b-3p
- hsa-miR-23c
- hsa-miR-3142
- hsa-miR-429
- hsa-miR-4297
- hsa-miR-4458
- hsa-miR-4500
- hsa-miR-548c-3p
- hsa-miR-548k
- hsa-miR-98-5p

microRNA set: ACVR1C
